# CEDNIK syndrome

Organism: Homo sapiens
Source: Orphanet rare diseases and associated genes

A rare, genetic, neurocutaneous disease characterized by severe developmental abnormalities of the nervous system and aberrant differentiation of the epidermis. Patients present with a unique constellation of clinical signs described with the acronym CEDNIK: CErebral Dysgenesis, Neuropathy, Ichthyosis, and palmoplantar Keratoderma.

Associated genes (1):
- SNAP29 (synaptosome associated protein 29): disease-causing germline mutation(s) (loss of function), PMID:15968592 PMID:21073448

Identifier: ORPHA:66631
Parent terms: is a Autosomal recessive disease with diffuse palmoplantar keratoderma as a major feature; is a Autosomal ichthyosis syndrome with fatal disease course; is a Rare syndromic intellectual disability without multiple congenital anomalies/dysmorphic syndrome
